# co-occupancy erg/ezh2

Organism: Homo sapiens
Source: Enrichr library Enrichr Users Contributed Lists 2020
Set type: gene lists contributed by users
Resource: https://maayanlab.cloud/Enrichr

Genes (1090):
CCDC91, LGR4, FBXL13, CDK14, HERC4, SH3D19, CDKN1A, KAT6B, RCN1, SPOCK1, ACACA, GHRHR, DEAF1, CUX1, MTIF2, ZSCAN5C, SRPK2, MCM9, DNAH7, ATOH8, NTN1, NKAIN3, OPHN1, SHROOM3, TANC2,
VPS13C, THRAP3, DTNA, SGIP1, TAF15, PDLIM5, STOM, BCL2L13, ME2, CACNB4, FGF14, AUTS2, FAM162A, UST, KAT6A, MTMR3, WWC2, GPR179, PRR15L, LIMS1, KIAA0825, CIT, PLA2G5, KDR, CLSTN2,
STK3, EXOC4, GLB1L2, ARHGEF10, PTPRJ, LRP2, OVOL2, ULBP1, SH2B2, TTC7A, ERC2, MIB1, SYBU, NRXN1, CCDC68, MTFR1, KCND2, EXT1, AKT3, HIBCH, SPEF2, TRPM3, MOB3B, TBC1D9, CD36,
WWOX, TNS3, NARS2, AVEN, MKLN1, PLEKHG1, WNT5B, BOC, UGT2B11, SYNRG, THRB, PTGS1, ST6GAL1, ANGPTL3, RAD52, SOX6, SLC22A6, NTN4, F13B, ZBTB16, PPFIA2, CSMD3, TENM2, CERS6, RANBP3L,
ATP2B1, COL4A4, IGFL2, ERBB4, ECE1, ADAM9, PPFIBP2, SULT2B1, DAAM1, DNASE2B, PPM1H, HHAT, KIF26B, DOCK5, C5, HSPBAP1, LEFTY1, SFI1, TRPV4, NRCAM, AP3B1, KIRREL3, WDFY3, GALNTL6, RPTOR,
FZD1, NR2F2, TBPL1, SLC22A4, KCTD20, BMPR2, ANKRD28, NPAS3, CLMP, CACNA1C, RBM18, VPS13D, MAL2, MS4A6A, HLCS, SIK3, TUB, TRPC7, DYNC1I1, OPCML, FOCAD, TMPRSS2, ZFHX3, ZBTB44, EDEM2,
TIMD4, ARID5B, RASGRF1, ERC1, LURAP1L, ZNF670, MECP2, IL10RB, APPBP2, EYA1, SLC29A2, PGAP1, EPHA7, SCAI, CPED1, RNF150, MED12L, ELF2, NKAIN2, CDH2, MAGI2, CNST, CFTR, CRISPLD1, FRYL,
HUS1, APOLD1, AKAP13, PRDM16, UBE2E1, ELL2, ATP8A1, PPP1R42, GABRB3, STEAP2, ST7, PREX1, DDI2, GNB4, TMEM204, TMEM117, ZNF462, UGT2B7, SLC22A2, AKR1D1, KAZN, RUNX1T1, TBC1D14, DCST1, ACTR3,
KCNJ15, HIF3A, TBC1D1, FAM149A, PDE10A, BAIAP2L1, OPN4, PROM1, HNRNPL, MTFP1, RARB, EFR3A, EVI5, ATP2B4, CEP120, ALK, TP53BP2, FYN, SLC35D4, HS6ST2, KIAA0319, COL28A1, UBE3C, AGAP1, PLXNA4,
ASIC2, STXBP6, RASAL2, VRK2, ENTHD1, LSM14A, RPS6KA2, FCHSD2, IGFBP1, GOLGA4, LRBA, MYO10, VAV3, KSR2, TLN2, MAPKAP1, SMOX, NMD3, COL14A1, ONECUT2, ANGPT1, VPS13B, PREX2, PIK3AP1, TBCE,
HEPACAM2, ZNF136, PDE6A, ROR1, ZNF341, BTNL9, PPP4R4, FMNL2, ZNF704, CDC23, MAST4, ARID1B, JAG1, ZBTB1, METTL25, NAALADL2, EDA, BRD4, LY75-CD302, SEC22C, ITGA4, GRHL3, CYTH3, SYT1, CORO2A,
EZR, TTI1, FARP2, LRP12, PML, MAP2K4, LHX4, AK4, PPFIBP1, FIP1L1, NT5DC1, IRS1, COL9A1, RHPN2, DSC3, MS4A6E, CYB5R4, SNTG2, EFHD1, LRRC69, KDM4C, SMC6, SIPA1L3, MARK1, MYO6,
TFEC, KCNQ1, PAX6, FOXO3, CHODL, CYB5A, F9, TPK1, GREB1L, ELOVL7, PTPRQ, LAPTM4B, ATXN3, SLC25A13, SORL1, BRD3, TRANK1, EXOC6B, KITLG, DAB1, NUDCD1, CHN2, SCN8A, TRPM1, ART3,
CHL1, KIAA1217, DIP2B, PDE4B, CMTM4, SEC24D, LSAMP, RERG, SMYD3, RFX2, MBTPS1, PSD3, NHSL3, PRKY, ATP6V1G1, ATAD2, CSMD2, MSH6, CEP128, ISX, AKAP6, TPM1, SLC38A1, LEKR1, C6,
ZNRF2, PTGIS, TFEB, GRIP1, VTI1A, ELOVL6, PACS1, MAPK10, HMCN2, AP3S1, ITGA9, OC90, ZNF236, PUM2, AASS, TM2D1, NFIB, FBXW11, FAM174B, GAPVD1, DGKI, CCDC141, GRIA1, NDUFAF6, THAP4,
APBA1, EPHB1, DISP1, PAMR1, CORIN, EFCAB12, ST18, CBLC, HOMER2, PTPRB, UNC5C, SCARB2, EDC3, ENOX2, ANKRD29, PCSK2, RBM47, KCNMB2, ABHD12, NRP2, ZDHHC9, GLIS3, SNAP91, PALLD, MCTP2,
MANBA, CDK6, FCRLB, CEP350, GRIN2B, MTCL2, SYN3, MEP1A, GLI2, APIP, RALYL, CTDSPL, MEAF6, DISC1, LRRFIP2, THSD4, XXYLT1, EXOC6, LECT2, PIN4, CADPS2, MME, FBXL17, CREB5, PRKX,
PEX2, PXN, RABGAP1, RECK, DHX32, RFTN2, DENND1A, KNSTRN, GLI3, TLE4, CXCL6, SH3TC2, SBF2, VRK3, CDK3, SASH1, FPR1, WWC1, PTCRA, GPRC5B, SH2D6, TSPAN8, TTC23, ROCK1, AGBL4,
HIPK2, EDN3, SPIDR, PHACTR4, ALPK2, CNTN4, PHLPP1, MLPH, MET, ALDH1A3, FBXO9, SUSD5, SCUBE1, TBC1D30, PEX14, TRPM8, CCDC77, AHNAK, PHC2, WWP1, FMN1, FAT3, LDLRAD4, RNF103-CHMP3, ABCG1,
FNDC3B, EBF2, SLC35F2, MCPH1, SLC22A10, SETD7, NPR2, KDM6A, CTNNA1, SVEP1, BMPR1A, CMSS1, RPA3, PPP4R1, SEC61A2, CELSR1, RAP1GAP2, DHODH, SLC22A15, GATM, MTFMT, KLHL3, PDE9A, SLC22A9, FAM107B,
GNAI1, PTPRT, FOXN3, HYLS1, UBE2H, SLCO1C1, NCOR1, LCLAT1, PLEKHB2, ASB9, DHX35, HGF, CDC14A, IMMP2L, MYO1D, RNF215, TCTN2, ADNP, STEAP4, TLE3, ENTPD5, ANKH, SC5D, BACH2, AK4P3,
CANX, GRHL2, MAP2K5, NRG4, KCNB2, ATP8B4, DYNLRB1, ZNF385B, ERG, FAF1, BATF, MTMR2, CES2, ZNF804B, TRAF3IP2, PLCXD2, C2CD3, RAB3B, DAP, ELMO1, MBNL1, VDAC1, ARHGAP28, PITPNM2, MAP4K5,
VAV1, TXK, KCNAB1, AFF3, SLC22A3, MYO1B, FGD4, MEGF6, PRKCE, SLC35F6, RNF157, RFESD, TGFBR3, CENPO, GPATCH2, ACMSD, ZNF516, PARD3, FKBP5, GOLM1, ZPLD1, SDAD1, NREP, THOC5, CUX2,
MYO3B, COMMD1, ALPK3, MICAL2, NTRK2, PTPRG, DNAJB4, GSPT1, SMURF1, ZSCAN5DP, SHANK2, ZSCAN20, STK40, ARB2A, MGST1, KCNIP1, PIK3R3, ZIC3, GNG7, DNAH8, NOS2, AKAP7, GHR, OSBPL6, CTNNBL1,
PRKG2, TGFA, EGFR, ETV1, LNX1, SAMD3, TXNRD1, RBMS1, CHN1, CNTNAP5, LCOR, GLYATL3, MEIS1, FAM107A, CHD6, SEMA4B, SLC36A1, UBAC1, TMEM71, ASIP, SETD3, YTHDF1, MAML2, DSE, RNGTT,
APP, PPP6R3, ARFIP1, POLA1, DNER, GNB1, SLC2A5, DNAH12, SNX16, ACTB, HDAC9, FAXDC2, TXNDC16, WNK2, ARHGAP29, RASSF8, ARMC8, MAGI1, CPM, SLCO3A1, PHF19, EEF2K, PCSK5, PGLYRP2, SRGAP1,
ETS1, MTBP, ALDH1A1, CNTN1, RNASE11, CPQ, TBC1D4, TMEM229B, SLC17A1, GBE1, CARD11, AGBL1, CLIC1, RAB30, CRIM1, SNX33, EVA1A, TRABD2B, PAPPA2, TNFAIP8, SPTB, TLL2, KCTD3, ARAP2, TRIO,
RFX3, IMP3, BCAP29, DOCK10, GCSAM, TNFSF10, RHPN2P1, ESRRG, B4GALT5, SLC24A3, SLC26A3, RTN1, ARHGEF3, RPH3AL, FOXP1, PLCB1, SUPT3H, ACE, CACNA2D1, SLC25A33, ALDH1A2, GALNT1, NAV3, PTPRM, TIPE3,
RERE, NEDD4L, UGT2B28, BRMS1L, RBMS3, TACC2, COPB1, CHMP3, NTNG1, GNAQ, ATP11B, LMO7, PRKD1, PDZD2, DPYSL3, RIN2, ADAMTSL3, NVL, GSTP1, SH3RF1, CACNA1B, DOCK2, NUAK1, RAB32, UGT2B15,
ARHGAP26, DSCAM, EPB41L4B, SPRED2, RAPGEF4, NUDT3, HK1, TFPI, ATP8B2, HERC3, IGF1R, CDH4, RNF145, MAT2A, TRMT1L, MYBPC1, SGMS1, CASQ2, SEMA3C, UNC5B, CEP89, TBC1D2B, DAGLA, SUCO, EPHA5,
MYCBP2, AFF1, GABBR2, MERTK, ADAM2, KDM4B, FBRSL1, SLC15A5, SLC2A14, NHEJ1, TMCC3, TESK2, SORBS2, CAV1, EMCN, PDE4D, MMP24, RYK, MEGF9, RELN, ZSCAN5A, RAB31, STK39, ETFB, IGFL4,
SLC9A9, UGT2B10, UBR3, KHDRBS3, PPARG, DPH6, NXPE3, UNC13B, NOL4, CRADD, NELL2, ULBP3, JAK1, CEP192, ABCC1, SIPA1L2, ATP10A, LEF1, PARN, NTM, ASAP1, SGCD, NOSTRIN, ASZ1, BICD1,
CXXC4, ZNF124, HPSE, SCGN, ENOX1, LIPH, TMEM100, TMTC1, ABHD2, TPST1, SORCS2, HOXC4, ZNF18, ANO3, LY75, MAP4, SORCS3, UGT2B4, HECW1, DESI2, VEPH1, UNC5A, DERL1, EMX1, SLCO5A1,
GNA12, MSRB3, IRX4, TIAM1, RAB4A, PTPRN2, ZNF608, DPYD, HPSE2, LARP4B, CAMKK2, XPOT, ERP44, GNAL, FOXB1, DIAPH1, CCDC178, ABL1, TG, NR1I2, FSHR, PACSIN2, PHACTR3, TMEM86A, DOCK1,
S100A11, BASP1, CADM2, VWA8, CCDC57, FAM193A, ATAT1, SULF1, CDC14B, FRMD4A, CTNNA3, FGGY, FRS2, KCNH5, STK4, CAV2, ZSCAN5B, TBCEL, SRFBP1, PRKCH, LAMC1, TLE1, KCNQ3, CHRM2, MACF1,
KANK1, MAN1A1, IGFL3, KCNN2, DGKB, TPD52, UTRN, CAMTA1, MPPED1, LAMP3, DIO2, SGSM1, TBXAS1, GALR1, DOCK4, NRXN3, SYNE2, MSH5, CTTNBP2NL, ZFAND3, PCYT1B, FNIP2, CYP3A5, RUNX2, CACNA2D2,
UBE2R2, UGT2B17, SH3PXD2B, NOS1AP, ERCC6, SLC2A3, MACROD2, DLGAP4, JPH4, MYO16, ATP6V0E1, LAIR2, ASCL4, NAPA, RBFOX1, NWD1, TMEM260, LGMN, HOXA11, RHOBTB1, PRDM1, ACSBG1, AHCYL1, LYPD6B, GRIK2,
NR5A2, ANO4, TRAPPC9, UGT1A1, NISCH, LTN1, GFM1, IRAK3, DMGDH, FHIT, PTP4A3, STON2, SND1, TMPRSS11F, CHST11, DLGAP1, RORA, SLC30A8, FECH, FBXL7, ZEB2, SLCO2A1, RAB8B, TMTC2, XPNPEP3,
TMEM108, EPN2, PLEKHM3, TMEM233, FAM3B, SSH2, KIF3B, SLC38A11, SLC45A4, ORC5, ATG12, PAM, ANKS1B, CTNNA2, CCDC40, ARHGAP35, XYLT1, ARHGEF38, CADM1, PFKFB1, CDC14C, OSBPL1A, EPS8, TNIK, DOCK9,
RALGAPA2, UBA2, OGG1, OXR1, EPSTI1, DLG2, PDIA5, ATP8A2, LAIR1, TRIM36, NEK10, KCNJ6, GRID2, NCALD, LEPR, B4GALT1, EIF4EBP1, HMGXB4, TMX4, ZMYND8, RIMBP2, LSM11, TBC1D8, MGAT5, MEF2A,
RAB20, PDE11A, ULBP2, ATRX, DUSP19, SRRM3, GPR39, ZCCHC7, SCOC, CBFA2T2, RNF38, TOX, RIMS2, FNBP1L, CXCL5, ARSG, PAPSS1, MFSD6, ANKIB1, ATP1A2, TMEM74, MCC, GRXCR1, NBAS, DBI,
PYGB, LMOD3, SLC43A1, LRRTM4, RYR3, RHOBTB3, AMOTL1, RNLS, TTK, CXCL13, SCAPER, TPRG1, ATXN7L1, CCDC158, VWC2L, METTL6, NLGN1, AFF2, CDK19, LPP, SDK1, SLC22A25, HECW2, MYLK4, CMTM8,
AFAP1, MED27, RAD51B, FUT8, ANK3, GLP2R, PKP4, SLC25A36, TMOD3, PPP6R2, EIF3H, MYH15, SOS2, RAB1A, R3HDM2, SPIRE1, DOK6, THSD7A, CCSER1, TBC1D22B, COL24A1, CNTD1, FAM13A, DNAL1, SH3RF2,
NFIA, ATL1, CYP3A43, MUSK, ROS1, PLD1, EYA2, INPP5A, MED30, IQGAP1, CLTC, DEPTOR, LRRK1, GDAP1, ITPR2
